Organism: Drosophila melanogaster
Source: FlyEnrichr library GO Biological Process GeneRIF Predicted zscore
Set type: genes predicted for the term from their co-expression with genes already linked to it

Genes (20):
- RtGEF (Rho-type guanine nucleotide exchange factor)
- msk (moleskin)
- Myo31DF (Myosin 31DF)
- Pak3 (Pak3)
- scny (scrawny)
- clu (clueless)
- Pak (p21-activated kinase)
- MTF-1 (Metal response element-binding Transcription Factor-1)
- cpa (capping protein alpha)
- Dp1 (Dodeca-satellite-binding protein 1)
- pes (peste)
- Pi3K92E (Phosphatidylinositol 3-kinase 92E)
- parvin (parvin)
- Cdc42 (Cell division cycle 42)
- eEF1gamma (eukaryotic translation elongation factor 1 gamma)
- bsf (bicoid stability factor)
- Su(dx) (Suppressor of deltex)
- sktl (skittles)
- ens (ensconsin)
- step (steppke)

Set: skeletal muscle fiber development (GO:0048741)
